Gene list: GOBP_PROTEIN_O_LINKED_GLYCOSYLATION
Species: Mus musculus
Database: MSigDB 2026.2.Mm, GO biological process
Description: protein O-linked glycosylation
Exact source: GO:0006493

Members (129):
A4gnt Angpt1 B3galnt2 B3galt6 B3gat1 B3gat2 B3gat3 B3glct B4gat1 C1galt1 C1galt1c1 Chpf Chpf2 Chst11 Chst12 Chst13 Chst14 Chst3 Chst7 Chsy1 Chsy3 Colgalt1 Crppa Csgalnact1 Csgalnact2
Ctnnb1 Cytl1 Dpm1 Dse Eogt Ext1 Ext2 Extl1 Extl3 Fkrp Fktn Fut1 Fut2 Fut4 Fut8 Fut9 Galnt1 Galnt10 Galnt11 Galnt12 Galnt13 Galnt14 Galnt15 Galnt16 Galnt17
Galnt18 Galnt2 Galnt3 Galnt4 Galnt5 Galnt6 Galnt7 Galnt9 Galntl6 Gcnt1 Gcnt3 Glce Gxylt1 Gxylt2 Hs2st1 Hs3st1 Hs3st2 Hs3st3a1 Hs3st3b1 Hs3st4 Hs3st5 Hs3st6 Hs6st1 Hs6st2 Hs6st3
Igf1 Il15 Large1 Large2 Lipc Mgat5b Ndst1 Ndst2 Ndst3 Ndst4 Nus1 Ogt Pgm3 Plod3 Pofut1 Pofut2 Pofut3 Pofut4 Poglut1 Poglut2 Poglut3 Pomgnt1 Pomgnt2 Pomk Pomt1
Pomt2 Pxylp1 Rxylt1 Sec1 Slc10a7 Slc35b2 Slc35c2 Slc35d1 Slc35d2 St6galnac2 St8sia6 Tcf7l2 Tet1 Tet2 Tet3 Tm9sf2 Tmem260 Tmtc1 Tmtc2 Tmtc3 Tmtc4 Trak2 Ugdh Ust Vangl2
Vegfb Xxylt1 Xylt1 Xylt2
